neurotransmitter reuptake (GO:0098810)
Mus musculus, miEAA, GO Annotations indirect mature

microRNAs (54):
mmu-miR-105 mmu-miR-129-1-3p mmu-miR-129-2-3p mmu-miR-1306-5p mmu-miR-136-5p mmu-miR-150-5p mmu-miR-16-5p mmu-miR-181a-5p mmu-miR-1896 mmu-miR-1983 mmu-miR-199a-3p mmu-miR-199b-3p mmu-miR-1b-3p mmu-miR-291a-3p mmu-miR-294-3p mmu-miR-295-3p mmu-miR-297a-5p mmu-miR-297b-5p mmu-miR-297c-5p mmu-miR-301b-3p mmu-miR-302a-3p mmu-miR-302b-3p mmu-miR-302d-3p mmu-miR-3064-5p mmu-miR-3085-3p
mmu-miR-3087-3p mmu-miR-3097-5p mmu-miR-3100-3p mmu-miR-3110-5p mmu-miR-335-3p mmu-miR-3470b mmu-miR-362-5p mmu-miR-377-3p mmu-miR-412-3p mmu-miR-425-5p mmu-miR-448-3p mmu-miR-466d-5p mmu-miR-466h-5p mmu-miR-466i-5p mmu-miR-466j mmu-miR-466k mmu-miR-466l-5p mmu-miR-466m-5p mmu-miR-466n-5p mmu-miR-471-3p mmu-miR-488-3p mmu-miR-5125 mmu-miR-5127 mmu-miR-542-3p mmu-miR-669i
mmu-miR-669j mmu-miR-669m-5p mmu-miR-758-3p mmu-miR-7b-5p
